autosomal dominant intellectual developmental disorder 53
Saccharomyces cerevisiae S288C, Alliance of Genome Resources disease annotations

An autosomal dominant intellectual developmental disorder that has material basis in heterozygous mutation in the CAMK2A gene on chromosome 5q32.

Identifier: DOID:0080228
Synonyms: autosomal dominant mental retardation 53; INTELLECTUAL DISABILITY, AUTOSOMAL DOMINANT 53; MRD53
Parent terms: is a autosomal dominant intellectual developmental disorder
Evidence codes: IEA electronic annotation

Associated genes (1):
- RCK2 (serine/threonine protein kinase RCK2): implicated via orthology, IEA based on CAMK2A (Hsa)
